# ribosomal small subunit biogenesis

Organism: Aspergillus nidulans FGSC A4
Source: Gene Ontology annotations
Aspect: biological process
Evidence codes: IBA biological aspect of ancestor; IEA electronic annotation; ISS sequence or structural similarity

A cellular process that results in the biosynthesis of constituent macromolecules, assembly, and arrangement of constituent parts of a small ribosomal subunit; includes transport to the sites of protein synthesis.

Genes annotated directly (3):
- ANIA_02262 (ribosome biogenesis protein LTV1): involved in, IBA; IEA
- rps19: acts upstream of or within, ISS PMID:1761226
- ANIA_06171 (snoRNA-binding rRNA-processing protein IMP3): involved in, IBA; IEA

Genes annotated directly: involved in, IEA (12):
nap1, ANIA_06651, ANIA_08860, ANIA_02077, ANIA_05875, ANIA_08253, has1, ANIA_00647, ANIA_06334, ANIA_00247, ANIA_02759, ANIA_10721

Genes annotated directly: involved in, IBA (9):
ANIA_05164, ANIA_08293, ANIA_03455, ANIA_05702, ANIA_04748, ANIA_04073, ANIA_04916, ANIA_04803, ANIA_04581

Further genes annotated to more specific terms (59):
ANIA_00124, ANIA_00133, ANIA_00305, ANIA_00350, ANIA_00767, ANIA_00843, ANIA_01164, ANIA_01319, ANIA_01434, ANIA_01474, ANIA_01983, ANIA_02079, ANIA_02147, ANIA_02292, ANIA_03056, ANIA_03313, ANIA_03652, ANIA_03938, ANIA_04065, ANIA_04226, ANIA_04456, ANIA_04460, ANIA_05010, ANIA_05711, ANIA_05789,
ANIA_05960, ANIA_06085, ANIA_06088, ANIA_06265, ANIA_06266, ANIA_06363, ANIA_06585, ANIA_06632, ANIA_06679, ANIA_07458, ANIA_08183, ANIA_09398, ANIA_09468, ANIA_10052, ANIA_10232, ANIA_10719, ANIA_10865, bfr2, efg1, esf2, lcp5, mrd1, noc4, nop58, nop9,
pno1, rok1, rps0, rps21, rrp36, S10a, ura7, utp10, utp25

Identifier: GO:0042274
Synonyms: ribosomal small subunit biogenesis and assembly
Parent terms: is a ribonucleoprotein complex biogenesis; part of ribosome biogenesis
Child terms with annotated genes: ribosomal small subunit assembly (7); maturation of SSU-rRNA (68)
